CD4 receptor binding
Canis lupus familiaris, Gene Ontology annotations

Binding to a CD4, a receptor found on the surface of T cells, monocytes and macrophages.

Identifier: GO:0042609
Parent terms: is a signaling receptor binding
Aspect: molecular function
Evidence codes: IBA biological aspect of ancestor; IEA electronic annotation

Genes annotated directly (6):
- SPG21 (SPG21 abhydrolase domain containing, maspardin): enables, IBA; IEA
- LCK (LCK proto-oncogene, Src family tyrosine kinase): enables, IEA
- IL16 (interleukin 16): enables, IBA; IEA
- PLSCR1 (phospholipid scramblase 1): enables, IEA
- PLSCR4 (phospholipid scramblase 4): enables, IEA
- CD22 (CD22 molecule): enables, IBA; IEA
